# L-leucine biosynthetic process

Organism: Mus musculus
Source: Gene Ontology annotations
Aspect: biological process
Evidence codes: ISO sequence orthology

The chemical reactions and pathways resulting in the formation of L-leucine, 2-amino-4-methylpentanoic acid.

Genes annotated directly (1):
- Bcat2 (branched chain aminotransferase 2, mitochondrial): involved in, ISO

Identifier: GO:0009098
Synonyms: L-leucine anabolism; L-leucine biosynthesis; L-leucine formation; L-leucine synthesis
Parent terms: is a L-leucine metabolic process; is a pyruvate family amino acid biosynthetic process; is a branched-chain amino acid biosynthetic process
